# positive regulation of T cell mediated cytotoxicity

Organism: Mus musculus
Source: Gene Ontology annotations
Aspect: biological process
Evidence codes: IBA biological aspect of ancestor; IDA direct assay; IEA electronic annotation; IMP mutant phenotype; ISO sequence orthology; ISS sequence or structural similarity

Any process that activates or increases the frequency, rate or extent of T cell mediated cytotoxicity.

Genes annotated directly (19):
- Ptprc (protein tyrosine phosphatase receptor type C): acts upstream of or within, IMP PMID:6233370
- Hspa8 (heat shock protein family A (Hsp70) member 8): involved in, ISO; IEA
- Pnp (purine-nucleoside phosphorylase): acts upstream of or within, IMP PMID:10859343
- Il12b (interleukin 12b): involved in, IDA PMID:14688363
- B2m (beta-2 microglobulin): acts upstream of or within, IMP (positively regulates T cell mediated cytotoxicity) PMID:16299293
- Fadd (Fas associated via death domain): involved in, IMP PMID:21876153
- H2-T23 (histocompatibility 2, T region locus 23): acts upstream of or within, IDA (positively regulates T cell mediated cytotoxicity) PMID:1538753 | involved in, IBA
- H2-M3 (histocompatibility 2, M region locus 3): acts upstream of or within, IDA PMID:16299293; IDA PMID:16461341; IDA PMID:16476767; IMP PMID:16476767; 1 more
- Stx7 (syntaxin 7): involved in, ISO
- Xcl1 (chemokine (C motif) ligand 1): involved in, ISS
- Cd1d1 (CD1d1 antigen): acts upstream of or within, IDA PMID:10201995 | involved in, IBA; IEA
- H2-K1 (histocompatibility 2, K1, K region): acts upstream of or within, IDA (positively regulates T cell mediated cytotoxicity) PMID:1538753; IDA PMID:16461341 | involved in, IBA
- Il23a (interleukin 23, alpha subunit p19): involved in, IDA PMID:14688363
- H2-D1 (histocompatibility 2, D region locus 1): acts upstream of or within, IDA (positively regulates T cell mediated cytotoxicity) PMID:1538753 | involved in, IBA
- Tap2 (transporter 2, ATP-binding cassette, sub-family B (MDR/TAP)): acts upstream of or within, IDA (positively regulates T cell mediated cytotoxicity) PMID:1538753; IMP (positively regulates T cell mediated cytotoxicity) PMID:16299293; ISO | involved in, IEA
- H2-Q9 (histocompatibility 2, Q region locus 9): acts upstream of or within, IDA PMID:18541714 | involved in, IBA
- Cyrib (CYFIP related Rac1 interactor B): involved in, IDA PMID:22522492
- P2rx7 (purinergic receptor P2X, ligand-gated ion channel, 7): acts upstream of or within, IMP (positively regulates T cell mediated cytotoxicity) PMID:14761980
- Il12a (interleukin 12a): involved in, IEA; ISO

Genes annotated directly: involved in, IBA (21):
Azgp1, H2-L, H2-M1, H2-M10.1, H2-M11, H2-M2, H2-M9, H2-Q10, H2-Q6, H2-Q7, H2-Q8, H2-T24, H2-T3, H2-T5, H60b, H60c, Raet1a, Raet1b, Raet1c, Raet1d, Raet1e

Further genes annotated to more specific terms (4):
- Mr1 (major histocompatibility complex, class I-related)
- Nectin2 (nectin cell adhesion molecule 2)
- Pvr (poliovirus receptor)
- Slc22a13 (solute carrier family 22 (organic cation transporter), member 13)

Identifier: GO:0001916
Synonyms: positive regulation of T cell mediated apoptosis; positive regulation of T cell mediated cell death; positive regulation of T cell mediated cell killing; positive regulation of T lymphocyte mediated cytotoxicity; positive regulation of T-cell mediated apoptosis; positive regulation of T-cell mediated cell death
Parent terms: is a positive regulation of leukocyte mediated cytotoxicity; is a regulation of T cell mediated cytotoxicity; is a positive regulation of T cell mediated immunity
Regulates: positively regulates T cell mediated cytotoxicity
Child terms with annotated genes: positive regulation of T cell mediated cytotoxicity directed against tumor cell target (2); susceptibility to T cell mediated cytotoxicity (2)
